GO term: sinoatrial valve development
Species: Homo sapiens
Database: Gene Ontology annotations
Description: The progression of the sinoatrial valve over time, from its formation to the mature structure.
Identifier: GO:0003172
Synonyms: SA valve development
Parent terms: is a heart valve development
Child terms with annotated genes: sinoatrial valve morphogenesis (1)
Aspect: biological process
Evidence codes: IEA electronic annotation; ISS sequence or structural similarity

Genes annotated directly (1):
- SHOX2 (SHOX homeobox 2): involved in, ISS; IEA

Further genes annotated to more specific terms (1):
MEF2C
